Organism: Xenopus tropicalis
Source: Alliance of Genome Resources disease annotations
Evidence codes: IEA electronic annotation

Associated genes (1):
- ano5 (anoctamin 5): implicated via orthology, IEA based on ANO5 (Hsa)

Disease: Miyoshi muscular dystrophy 3
A Miyoshi muscular dystrophy that has material basis in mutation in the ANO5 gene on chromosome 11p14.
Identifier: DOID:0070201
Synonyms: Miyoshi myopathy 3; MMD3
Parent terms: is a autosomal recessive disease; is a Miyoshi muscular dystrophy
